# Ectodermal Dysplasia

Organism: Homo sapiens
Source: Enrichr library DisGeNET
Set type: genes associated with a disease
Resource: https://www.disgenet.org

Genes (56):
- EVC2 (EvC ciliary complex subunit 2)
- NFKB1 (nuclear factor kappa B subunit 1)
- NECTIN1 (nectin cell adhesion molecule 1)
- TRAF3 (TNF receptor associated factor 3)
- KRT85 (keratin 85)
- EDA (ectodysplasin A)
- RAC1 (Rac family small GTPase 1)
- NFKBIA (NFKB inhibitor alpha)
- PAX9 (paired box 9)
- CKAP4 (cytoskeleton associated protein 4)
- ITGB4 (integrin subunit beta 4)
- BMS1 (BMS1 ribosome biogenesis factor)
- EDARADD (EDAR associated via death domain)
- ITCH (itchy E3 ubiquitin protein ligase)
- EDA2R (ectodysplasin A2 receptor)
- MAP3K7 (mitogen-activated protein kinase kinase kinase 7)
- RPE65 (retinoid isomerohydrolase RPE65)
- DLX3 (distal-less homeobox 3)
- KRT14 (keratin 14)
- PORCN (porcupine O-acyltransferase)
- GJB2 (gap junction protein beta 2)
- IKBKG (inhibitor of nuclear factor kappa B kinase regulatory subunit gamma)
- AXIN2 (axin 2)
- EEC1 (ectrodactyly, ectodermal dysplasia and cleft lip/palate syndrome 1)
- EDAR (ectodysplasin A receptor)
- WDR19 (WD repeat domain 19)
- TP63 (tumor protein p63)
- KRT16 (keratin 16)
- KRT74 (keratin 74)
- GTF2H5 (general transcription factor IIH subunit 5)
- FNDC3A (fibronectin type III domain containing 3A)
- IFT122 (intraflagellar transport 122)
- TAB2 (TGF-beta activated kinase 1 (MAP3K7) binding protein 2)
- ORAI1 (ORAI calcium release-activated calcium modulator 1)
- CHUK (component of inhibitor of nuclear factor kappa B kinase complex)
- HOXC13 (homeobox C13)
- MBTPS2 (membrane bound transcription factor peptidase, site 2)
- AQP6 (aquaporin 6)
- GJB6 (gap junction protein beta 6)
- NECTIN4 (nectin cell adhesion molecule 4)
- WDR35 (WD repeat domain 35)
- IFT43 (intraflagellar transport 43)
- TWIST2 (twist family bHLH transcription factor 2)
- KIF22 (kinesin family member 22)
- SMARCAD1 (SNF2 related chromatin remodeling ATPase with DExD box 1)
- NLRP1 (NLR family pyrin domain containing 1)
- TRAF6 (TNF receptor associated factor 6)
- EVC (EvC ciliary complex subunit 1)
- NCF1 (neutrophil cytosolic factor 1)
- CDH3 (cadherin 3)
- CYBB (cytochrome b-245 beta chain)
- WNT10A (Wnt family member 10A)
- PKP1 (plakophilin 1)
- UVRAG (UV radiation resistance associated)
- STIM1 (stromal interaction molecule 1)
- IFNG (interferon gamma)
